Gene list: PMC4320069 F3
Species: Homo sapiens
Database: Enrichr library PFOCR Pathways 2023
Study: PMC4320069
Set type: genes read from a pathway figure of a published paper
Resource: https://pfocr.wikipathways.org/

Genes (27):
SKIL, KLK1B21, KLK1B1, KLK1B3, KLK1B27, KLK1B8, NKX3-1, KLK1B9, KLK1B24, MDM4, FGF10, HNF1B, KLK1B4, MMP7, KLK3, MSMB, KLK1B5, KLK1B22, KLK1B16, PHB1, BIK, KLK1B11, KLK1B26, CLDN11, TERT,
KLK1, MLPH
